Organism: Gallus gallus
Source: miRDB v6.0
Method: targets predicted by MirTarget, scored from 50 to 100; a score above 80 is most likely real

Predicted targets, score 80 to 90 (17):
- ADAM8 (ADAM metallopeptidase domain 8)
- ALOX5 (arachidonate 5-lipoxygenase)
- ARFGEF1 (ADP ribosylation factor guanine nucleotide exchange factor 1)
- ATOSA (atos homolog A)
- ATVR1 (serine/threonine-protein kinase receptor)
- C1QL3 (complement C1q like 3)
- CCNJ (cyclin J)
- CHL1 (cell adhesion molecule L1 like)
- CSPG4B (chondroitin sulfate proteoglycan 4B)
- FRMD4B (FERM domain containing 4B)
- GCG (glucagon)
- LOC419429 (protein tyrosine phosphatase, non-receptor type 11-like)
- PDP1 (pyruvate dehyrogenase phosphatase catalytic subunit 1)
- RNF43 (ring finger protein 43)
- TBC1D13 (TBC1 domain family member 13)
- TM2D3 (TM2 domain containing 3)
- ZFHX3 (zinc finger homeobox 3)

Predicted targets, score 90 to 100 (9):
- CFAP54 (cilia and flagella associated protein 54)
- CTCF (CCCTC-binding factor)
- EREG (epiregulin)
- GPATCH2 (G-patch domain containing 2)
- LOC427400 (uncharacterized LOC427400)
- MIER3 (MIER family member 3)
- NARS (asparaginyl-tRNA synthetase)
- RABGAP1 (RAB GTPase activating protein 1)
- TGFBR3 (transforming growth factor beta receptor 3)

Transcript models since retired from RefSeq, score 80 or more (11):
- XM_004942651
- XM_015277519
- XM_015277581
- XM_015290295
- XM_015291898
- XM_015291899
- XM_015291900
- XM_015291901
- XM_015291902
- XM_015293214
- XM_015293216

microRNA: gga-miR-215-5p
